# thrombocyte differentiation

Organism: Danio rerio
Source: Gene Ontology annotations
Aspect: biological process
Evidence codes: IDA direct assay; IMP mutant phenotype

The process in which a relatively unspecialized myeloid precursor cell acquires the specialized features of a thrombocyte, a nucleated cell found in all vertebrates but mammals involved in hemostasis.

Genes annotated directly (12):
- brd3a (bromodomain containing 3a): acts upstream of or within, IMP PMID:25010335
- brd4 (bromodomain containing 4): acts upstream of or within, IMP PMID:25010335
- brf1b (BRF1 general transcription factor IIIB subunit b): acts upstream of or within, IMP PMID:25010335
- cfap251 (cilia and flagella associated protein 251): acts upstream of or within, IMP PMID:25010335
- gp9 (glycoprotein IX platelet): acts upstream of or within, IMP PMID:34407604
- mastl (microtubule associated serine/threonine kinase-like): acts upstream of or within, IMP PMID:19460416
- mpl (MPL proto-oncogene, thrombopoietin receptor): acts upstream of or within, IMP PMID:27811851
- rasa3 (RAS p21 protein activator 3): acts upstream of or within, IMP PMID:22773809
- rgs18 (regulator of G protein signaling 18): acts upstream of or within, IMP PMID:22308195
- thpo (thrombopoietin): acts upstream of or within, IDA PMID:24869937; IMP PMID:35622056
- wasla (WASP like actin nucleation promoting factor a): acts upstream of or within, IMP PMID:25010335
- wnt5b (wingless-type MMTV integration site family, member 5b): acts upstream of or within, IMP PMID:22308195

Identifier: GO:0002574
Parent terms: is a myeloid cell differentiation
